Disease: Charcot-Marie-Tooth disease axonal type 2JJ
Species: Mus musculus
Database: Alliance of Genome Resources disease annotations
Description: A Charcot-Marie-Tooth disease type 2 that is characterized by adult onset of distal sensory impairment and distal muscle weakness and atrophy predominantly affecting the lower limbs and that has material basis in heterozygous mutation in the BAG3 gene on chromosome 10q26.
Identifier: DOID:0051043
Synonyms: Charcot-Marie-Tooth neuropathy, type 2JJ; CMT2JJ
Parent terms: is a Charcot-Marie-Tooth disease type 2; is a autosomal dominant disease
Evidence codes: IEA electronic annotation

Associated genes (1):
- Bag3 (BCL2-associated athanogene 3): implicated via orthology, IEA based on BAG3 (Hsa)
